Gene set: bone
Species: Homo sapiens
Database: Harmonizome dataset TISSUES Experimental Tissue Protein Expression Evidence Scores
Description: The hard form of connective tissue that constitutes the majority of the skeleton of most vertebrates; it consists of an organic component (the cells and matrix) and an inorganic, or mineral, component; the matrix contains a framework of collagenous fibers and is impregnated with the mineral component, chiefly calcium phosphate (85 per cent) and calcium carbonate (10 per cent), which imparts the quality of rigidity to bone. (BRENDA Tissue and Enzyme Source Ontology, BTO_0000140)
Set type: tissue
Association: protein-tissue associations by integrating evidence from experimental studies
Measurement: association by data aggregation

Genes (252):
RACK1 SPARC FN1 GNAS RPS3A VIM COL6A2 RPS2 COL1A2 FAM223B GAPDH COL3A1 COL1A1 CHD9 FTH1 RPS6 TUBB RPL3 TCF4 RPL4 RPL9 RPSA EEF1D EEF1G TPT1
B2M BCAR1 RPS11 RPL13A EEF1A1 TUBA1B HSPA8 ACTG1 FTL CCN2 DCN ENO1 ACTB CTSB RPL41 ANXA2 PDE6B PKM RPS10 RFPL4A RPL6 MMP2 YBX1 FSTL1 RPL11
PABPC1 ANXA1 NNMT RPL10 IFNE L1TD1 RHOA RPL15 RPL32 RPS14 SDF4 RPS17 RPLP0 COL8A1 CFL1 LDHA NPM1 RPS18 EIF4A1 CD74 RPL31 COL2A1 IGLC1 MYL6 COL6A3
HSP90B1 ATRN HMGN2 LTBP1 CLU THBS1 RPS4X CCNI2 TUBA1C RPL7A RPS8 PSAP RPL29 FLNA NACA RPS20 IGHG1 TPI1 RPL7 HNRNPA1 RPL10A RPL5 RPL8 FOXRED2 RPS3
HSP90AA1 TAGLN TIMP3 NAP1L1 RPS24 MYL12A PEA15 COL6A1 TMSB4X RPS5 COMP TIMP1 BGN RPL37A RPL12 ACTA2 MYH9 RPS16 AP2M1 CAPN10 SERP1 ALDOA RPS13 LDHB CCN1
EIF4B SERPINH1 LRRC75A LOX RPL36A TBC1D3P2 PCOLCE RPS15A STMN1 C5orf58 RPL13 RPL18 RPL19 RPS9 HNRNPA2B1 RPS7 SLC25A6 HNRNPDL SRP9 ARPC2 DDX17 RPS27A HSPA5 RPL28 RPL17
KRT81 CSDE1 FMOD ID1 RPL23 RPL21 ARF1 GAS6 RPL26 SUMO2 RPL24 MIR1244-1 RPL14 THBS2 BTF3 HDLBP PEDS1 COL11A1 ATP5F1B CAV1 LMNA H3-3A H3-3B CLIC1 CANX
DDX5 UQCRB LY6G5B COL5A1 UBC UBB DLG2 IPO5 HLA-E HLA-C ERICH1 CALM2 YWHAE YWHAQ CDK2AP1 CALU CALR HLA-B XRCC5 MCL1 PSMB4 PPIA ITGB1 PTTG1IP NOP53
ITM2A SCD OAZ1 HNRNPC HNRNPU RPS25 CEMIP SEC61A1 TXNDC5 HMGA1 PGAM1 RPL27A ASPH CCT4 RPL23A ATF4 RPL30 TACC2 CLEC11A TNC RTN4 SLC25A3 CAPNS1 SERPINE2 SERPINE1
CRISP3 ZNF816 RPLP1 DRAP1 TPM1 TPM3 SET EIF2S2 PRDX1 CALD1 PFN1 RPL35A ANXA5 COL12A1 HMGB1 CCDC80 RPL37 SPP1 SERPINF1 LUM EIF1 CAP1 DPYSL3 ATP1A1 MYL9
P4HB HMGB2
